# Grip1 (glutamate receptor interacting protein 1)

Organism: Mus musculus
Source: ChIP-Atlas target genes
Method: ChIP-seq peaks within 1 kb of the transcription start site, averaged over public experiments; at most 1,000 genes are listed

Genes ranked by mean peak score (436):
Asmt, Oasl1, Rps29, Slc35b1, Taf6, Srd5a1, Nsun2, Cnpy4, Egln2, Fpr1, Blcap, Rbbp5, Rpl21, Cdca7, Bag6, Polr2e, Exosc5, Bckdha, Cox7a2l, Pdap1, Bud31, Eftud2, Dnaaf19, Rpl35a, Iqcg,
Rps23, Atp5mg, Nup85, Rps27a, Clhc1, Caprin1, Zfp661, Mrps5, Rad51ap1, Ferry3, Ube2i, Hadhb, Hadha, Tas2r134, Clec4a1, Zfp335, Dctn1, Vcf1, Mtnap1, Lrr1, Srebf2, Csf3, Sart3, Nlrp3, Rnf187,
Polr3f, Dzank1, Tbck, Aimp1, Mocs1, Suclg1, Iscu, Cactin, Dph6, Tmed1, 2410002F23Rik, Upf2, Rexo1, Ttc8, Phf14, Coxfa4, Dnaaf10, Pno1, Psmd1, Nudt15, Rps12, Ostc, Zranb2, Npas4, Ice1,
Rpl32, Fcrlb, Lyrm4, Fars2, Supv3l1, Stam2, Sf3b3, Hspa9, Cog4, Med4, Zfp811, Adprs, Selenof, Hs2st1, Ddx39b, Suds3, Plpp1, Ipo13, Dync1li2, Nipsnap2, Nme6, Wasf1, Cdc40, Vdac2, Slfn2,
Per1, Gins4, Taf9, Rad17, Ak6, Hmgcs1, Skp1, Mapkapk5, Ap3m1, Adk, Riok2, Harbi1, Atg13, Irgq, Gorab, Vti1b, Sec61b, Alg2, Rabl2, Stam, Psmg2, Cep76, Tsn, Pes1, Tm9sf1,
Tgm2, Hmgcr, Sqle, Slc6a12, Camp, Mrps7, Gga3, Lcn2, Gtf3c4, Ddx31, Cfb, C1qc, Anapc7, Fdft1, Smc2, Vars1, D17H6S56E-5, Mrpl11, Arhgap11a, Birc3, Slc7a11, Fbxo8, Cep44, Zfp821, Ist1,
Gpr84, Tnfaip3, Atp5mc2, Rabgef1, Dennd4a, Eif4enif1, Gas7, Adgre1, Ufm1, Prepl, Filip1l, Camkmt, Timm22, Cdk4, Hal, Xpnpep3, St13, Rpl7, Pin4, Ralgds, Actr10, Ccl3, Snrnp35, Cntrl, Clec12a,
Tgif1, Pde12, Fam110a, Cd14, Orai2, Speer4f2, Ndc1, Cst3, Ankle2, Setd1a, Rffl, Plek, Nfkbiz, Proser1, Nhlrc3, Msmo1, Pi4kb, Psmd12, Csf1r, Lilrb4b, Sh3glb1, Pilrb1, Or10aa1, Hp, Eif2s3x,
Smarce1, Malt1, Hgf, Bptf, Ppp1r37, Trim13, Slc17a8, Manbal, Ptges2, Ift57, Usp1, Ncln, Il1rn, Vps36, Cd300lf, Golga5, Cxcl10, Capg, Zfp738, Cabyr, Saa3, Nup205, Cdc73, Ddx47, Retreg1,
Nadk, Snf8, Slc10a6, Itpkb, Hcar2, Cd302, Exd1, Eif2s3y, Cnpy2, Chp1, Ehd1, Prr5l, Pilra, Clec4a2, Slbp, Tbk1, S100a8, Fblim1, Fam168a, Synj1, Rnase10, Bin1, Slc39a13, Rbks, Babam2,
F10, Lrpprc, Rita1, Pak1ip1, Ddx54, Tifa, Wrap53, Trp53, Por, Clec4e, Vnn3, Spag9, Cs, Denr, Znrf1, Ubac2, Snx10, Ccl5, Tarm1, P2ry6, Anxa2r1, Jak2, Il1b, Mtmr14, Idi1,
Alkbh5, Ptcd2, Mrps27, Atp1a3, Lims1, Tes, Pla1a, Lair1, Ccnl1, Gosr2, Bcl2a1b, Abca1, Mideas, Igsf6, Rpn1, Asah1, Pgghg, Nfkbia, Frmd4b, Dhx8, C5ar1, Pfdn4, Kdelr1, Gramd1a, Klhdc10,
Hpn, Vmn2r4, Orm1, Atg10, Ebi3, Dbt, Ms4a7, Dnal4, Snapc2, Nfe2l1, Hsd17b7, Nf2, Aoah, Pkn3, Pde7b, Slc15a3, Fgd4, Cd1d2, Hif1a, Tfec, Pcbp1, Lilrb4a, Kif23, Il23a, Fkbp3,
Slpi, Sc5d, Dek, Tmigd1, Cdv3, C3, Rapgef1, Rela, Phrf1, Creb5, Shtn1, Iqch, Calm3, Aagab, Snx27, Brpf1, Vps18, Atrnl1, Tnfaip2, Slc36a4, Cd1d1, Prdx6, Atosa, Abhd11, Tnfsf13b,
Ncf4, Gna13, Elmod2, Cd300ld3, Arhgap22, St7, Ldlr, Tmx4, Rplp0, Nhlrc2, Dclre1a, Camkk2, Adhfe1, Usp3, Tox4, Serpina3g, Serpina3f, Rab2b, Enthd1, Cmklr1, Cln3, Apobr, Ticam1, Tank, Sdhaf1,
Fbxo40, Ruvbl2, Heatr5a, Gys1, Fdps, Pcbd2, Cmss1, Ap5s1, Pigv, Ugt1a6a, Olr1, Tlr13, Slc29a1, Ints12, Gstcd, Zmym6, Rpl19, Braf, Nucks1, Slc11a1, Hspa1l, Hspa1a, Dennd2d, Stk40, Filip1,
Spi1, Paqr7, Gramd1b, Arhgap24, Gm5431, E2f8, Dcaf1, Flcn, Cyp51, Blvrb, Xkr7, Shisa5, Sfi1, Pknox1, Hpgds, Cltc, Amz2, Cxcl2, Sirpa, Phaf1, Klra2, Tmem87b, Wdr19, Slc31a2, Pea15a,
Mvk, Mmab, Slc35b2, Litaf, Eml6, Cct5, Atpsckmt, Ankrd13a, Spata31e2, Fam53c, Zfp729a
